Organism: Sus scrofa
Source: Gene Ontology annotations
Aspect: cellular component
Evidence codes: IBA biological aspect of ancestor; IEA electronic annotation

Genes annotated directly (6):
- MOSPD2 (motile sperm domain containing 2): is active in, IBA | located in, IEA
- OSBPL10 (oxysterol binding protein like 10): is active in, IEA
- OSBPL1A (oxysterol binding protein like 1A): is active in, IEA
- PPP1R1B (protein phosphatase 1 regulatory inhibitor subunit 1B): is active in, IBA | located in, IEA
- TMCC1 (transmembrane and coiled-coil domain family 1): located in, IEA
- ZFYVE27 (zinc finger FYVE-type containing 27): is active in, IEA

GO term: endoplasmic reticulum-endosome membrane contact site
A contact site between the endoplasmic reticulum membrane and the endosome membrane.
Identifier: GO:0140284
Synonyms: ER-endosome membrane contact site
Parent terms: is a endoplasmic reticulum-endolysosomal membrane contact site
